Organism: Homo sapiens
Source: Enrichr library Elsevier Pathway Collection
Set type: genes taking part in a curated pathway
Resource: http://www.transgene.ru/disease-pathways/

Genes (47):
MAPK14, PTK2, MAP2K1, ELK4, PTK2B, RASGRP1, CRK, SRC, JUN, SREBF2, VAV1, RASGRF1, MAP2K4, PLCG1, SREBF1, FOS, MAP2K6, PAK1, RAC1, ITPR1, MAP2K2, MAPK1, FN1, SRF, RAP1A,
MAPK3, RAF1, GRB2, MAPK9, MAPK8, VAV2, MAP3K1, SHC1, DOCK1, MAP2K7, SOS1, RAPGEF1, MAP3K11, MAP2K3, MAPKAPK2, CDC42, ELK1, PDPK1, ITGB1, BRAF, BCAR1, MAPK10

Set: FibronectinR -> AP-1/ELK/SRF/SREBF Signaling
